Organism: Homo sapiens
Source: Harmonizome dataset Tabula Sapiens Gene-Cell Associations
Set type: cell type
Association: gene-cell type associations by differential expression of gene across cell types
Measurement: gene expression by RNA-seq

Genes (100):
CTSG, ADCYAP1, GCSAML, SIGLEC6, SLC18A2, ERVFRD-1, CMA1, KIT, TPSAB1, IL13, HPGDS, SLC8A3, IL1RAPL1, CDK15, GPR65, BATF, VWA5A, SVOPL, TPSD1, LTC4S, RAB44, SRGN, LRRC70, IL33R, CALB2,
PTGS1, IL5RA, CD274, BEGAIN, BIRC3, SLC24A3, NR4A3, CSF1, GATA2, SAMSN1, DUSP6, ARHGAP18, ARHGEF6, RAB27B, LAX1, DUSP10, NFE2L3, ID2, GALC, BCL2A1, ANKRD28, LMNA, NRIP3, LMNB1, MOBP,
RFESD, ATP6V0A2, AKAP5, CFAP54, AP1S3, ALOX5AP, AREG, CTNNBL1, IL18R1, RAB37, FER, TNIK, CATSPER1, THAP2, CD69, HPGD, NFKB1, KDM6B, PTGS2, NFKBIA, FOSB, TAL1, DHRS9, TMEM233, MAOB,
PIK3R6, RHOH, TESPA1, ACSL4, TMEM44, LPCAT2, FFAR3, B4GALT5, MYADM, NFKBIZ, ANXA1, ADGRE2, DDX3X, KIAA1549, NR4A2, BMP2K, NTRK1, AHR, ACER3, CHN2, TPSG1, ALOX5, PRELID2, LIF, LPXN

Gene set: Bladder-mast cell
mast cell from bladder associated with CL_0000097 (Tabula Sapiens)
